ZNF708 (zinc finger protein 708)
Homo sapiens, ChEA3 tissue library, urinary

Content: genes co-expressed with the factor in samples of this tissue

Co-expressed genes (300):
ZNF254, ZNF100, ZNF43, ZNF253, ZNF493, ZNF562, ZNF626, ZNF107, SMG1, BNIP3P25, ZFP14, TRIM13, ZNF264, ZNF587B, ZNF33A, FSIP2, ZNF506, RUFY2, DLEU1, SCAF11, ZNF91, OMG, ZNF81, POC1B, POU5F2,
ATF7IP, ICE2, ZNF430, MCPH1, ZNF321P, ZNF808, RP11-420K14.6, REL, ZNF611, ZNF799, ZNF429, UBN2, PUS7L, PFN1P2, VPS13B, KATNBL1, GPATCH2L, SFT2D2, ZFC3H1, ZNF292, ZNF320, ZNF257, RABGAP1L, ZNF28, AVL9,
NKTR, BRI3BPP1, BPTF, ZNF37BP, ZNF621, ANGEL2, TIGD1, ZNF605, GDAP2, ZNF280D, RP11-75A9.3, ZNF484, ZNF814, PSMD10P1, RP11-30L15.4, RP11-255H23.2, MGA, ZNF680, TAS2R30, ZNF776, ZNF790, TET2, MLANA, LCOR, SPICE1,
INTS6, RC3H1, ZNF417, SLC35A3, ZNF681, CCNT2, ZNF616, ZNF846, ARID2, RPL9P30, FNTA, ZNF440, NHLRC2, ZNF195, ZNF675, ZMYM2, ZNF836, LINS1, ZNF549, S100PBP, ZNF546, ZNF561, MCM9, RP11-453N18.1, ZNF587,
GK5, SPDYE16, C6orf163, ARL17B, ZNF451, N4BP2L2, MINDY2, RP11-22B10.3, AC002543.2, ZNF780B, UGGT2, CCSER1, ZNF615, MBD5, CTD-2554C21.2, BAZ2B, RP11-124L9.1, RP11-829H16.5, USP15, PROX2, ZNF37A, RP11-474L11.5, NOPCHAP1, ZNF736, ODF2L,
B4GALNT2, NF1, ZNF207, RSKR, ZBTB37, BNIP3P8, RP11-420A21.1, HERC2P9, FRK, RP11-5N19.3, ZFYVE16, KRABD5, MON2, USP6NL, SPG11, RP11-1023L17.1, NPIPB4, CFLAR, ZNF682, RP11-332O19.2, BRAF, THADA, PIK3C3, USF3, MRTFB,
ZNF726, ZNF141, RP11-705C15.2, DDHD1, DDX18P5, ZNF528, RP11-226E21.4, SERPINA10, RP11-393I2.2, DCLRE1C, ZNF160, TPM3P9, RP5-1049G16.4, PGAP1, RP11-420K10.1, VPS13C, DDI2, HNRNPRP1, ZNF586, ABRA, ZNF431, NAIP, SIDT1, HLA-DQA1, ZKSCAN1,
IPO5P1, ZNF737, ZNF552, KRR1P1, DGKH, NEDD4, PGGT1B, ZNF268, RP11-454F8.2, SRP72P2, CRIPTOP5, BNIP3P24, RWDD4P1, TMC7, TAS2R13, ZNF470, INTU, CENPC, RP11-123N4.4, KMT2C, USP34, MPV17L, ZNF606, IKZF2, SHPRH,
ZNF559, CRLF3, ZNF564, ESR2, ZNF260, DTWD1, PPIP5K2, SPATA31G1, ALG13, ZNF514, RP1-168P16.3, RPAP2, ZNF33B, SYNRG, SPDYE10, ARID1B, GS1-165B14.2, ZNF397, SOS1, TSHZ2, ZNF551, MAK, ZNF660, ZNF570, ZNF345,
MYSM1, RP11-351O1.4, RP11-477E3.2, BMS1P1, ZNF480, ATAD2B, INO80D, SLX4IP, NPAT, AAK1, ZNF33BP1, TMEM161B, MLH3, ZNF571, KANSL1, CSPG4P12, NUFIP2, RP11-274B21.1, RP1-315G1.1, CHD9, ZNF93, ELK4, HOOK3, CCDC90B, ZNF788P,
LONP2, ADAM32, KIAA1328, BNIP3P42, ZNF765, COA1, SMG1P1, TOR1AIP2, CATSPERB, POLK, ZNF252P, GPR22, FBXL4, ZNF519, FAM241A, LPP, ZNG1F, ZNF26, USP8, LIMD1, ZNF780A, AQR, DDX18P1, ZDHHC21, ZNF568,
RP11-631M21.7, THAP6, SMC5, CYP19A1, RP11-162G10.1, NFAT5, AC074141.3, ZNF439, ZNF197, MTCYBP32, DMTF1, SERINC5, RGS17, RBM41, HERC4, EP400P1, LCLAT1, ZSCAN23, TBL1XR1, DPH6, RP11-74D7.1, MTND4P32, TULP4, VPS8, BMP2KL
